microRNA set: AUAUGUG
Species: Gallus gallus
Database: miEAA, miRBase Seed family mature

microRNAs (1):
- gga-miR-1657
